Gene set: PMC10855951__F5
Species: Homo sapiens
Database: Harmonizome dataset PFOCR Pathway Figure Associations 2024
Description: Transcriptomic Analysis Provides Insights into Candidate Genes and Molecular Pathways Involved in Growth of Mytilus coruscus Larvae (Pathway Figure Optical Character Recognition, )
Study: PMC10855951
Link: https://pfocr.wikipathways.org/figures/PMC10855951__F5.html
Set type: pathway
Association: protein-pathway associations extracted from figures in published literature
Measurement: association by literature curation

Genes (10):
SMAD4, SMAD2, E2F4, SMAD3, SMO, GLI2, KIF3A, SUFU, GLI3, KIF7
